Organism: Homo sapiens
Source: ChEA3 tissue library, urinary
Content: genes co-expressed with the factor in samples of this tissue

Co-expressed genes (300):
ZNF705A DEFB109D LGALS9DP SIGLEC22P PKD1L3 CTD-2313N18.7 RP11-403I13.9 AC016582.2 RP11-505K9.4 PFN1P3 RP4-614O4.11 ANTXRLP1 PPP1R2P1 CTD-2285G11.1 TRGV1 MIPEPP3 BMS1P21 RP11-407P15.1 FAM187B2P RP5-937E21.8 H3P4 RP11-508N22.9 CEP164P1 RP11-77K12.5 RP11-236F9.2
RP11-369J21.13 RP11-382B18.5 MRPL35P3 PGBD4P3 RP11-402G3.5 AC130709.1 AP002884.2 SPTLC1P1 XX-FW81066F1.2 BMS1P7 FAM238A RP11-343C2.9 RP11-193F5.4 ENPP7P1 CTXN2 CCDC192 PFN1P4 OR52H2P RP11-885B4.2 AC018804.6 RP11-586K12.13 RP11-23J9.7 IDSP1 SMURF2P1 AC055876.1
PARP4P3 RP11-403P17.5 TRGV2 SRP54-AS1 RP11-123K3.4 WASHC2FP TBC1D26 TSTD3P RP11-402G3.3 AC007272.3 SUGT1P1 RP1-302G2.5 TEX21P RP11-84A14.6 AC090958.5 PHF24 GLUD1P2 RP3-465N24.5 PFN1P8 RP11-697N18.3 RFPL1 AC213203.1 RP11-403F21.4 CYP2G1P PFN1P6
AC131097.4 HCG27 SYNJ2BP-COX16 CCL27 GLUD1P3 OR52V1P CHRM1 LA16C-306E5.2 CR848007.2 RP11-301M17.1 RP11-303G3.6 RP11-795F19.5 STRIP1 AC023908.1 RP11-474N8.9 AC243587.1 HMGN2P5 RP11-266K4.1 RPL23AP53 VPS11 TRGV3 MBL1P RP11-73B2.6 MRPS31P4 CTC-295J13.3
ULK4P2 RP11-23J9.6 AC005779.2 REP15 RP11-506K19.1 PTCHD3P1 PGA5 RP11-157L3.6 RP11-119D9.4 RP11-727A23.1 GOLGA8M RPS21P4 RP11-756A22.7 OR2A1 OR5BK1P RP11-58C22.1 TAS2R12P FAM86FP GS1-259H13.13 XXBAC-BPG181B23.6 GPR79P RP11-27I1.4 RP11-81A22.5 RP11-1223D19.2 AGAP10P
DEFB109B MISFA YTHDF3 TEX12 RPS4XP16 OR5AH1P C14orf180 HMGN2P28 ZBTB32 PPP1R2 LMO7DN RNASE3 RPL23AP51 ADAM21 RPS10P2 RP11-848G14.2 RP11-340E6.1 RNASE4 CTD-2666L21.1 PRSS51 BMS1P4 FAM86HP RP11-903H12.5 RPL23AP34 ADAM20P1
HSFY2 SPDYE18 RP11-605P22.1 RP11-244K5.6 RP11-12A20.11 WASHC2EP HCG22 AC092835.2 CYP4F25P RPSAP41 RP13-33H18.1 BMS1P12 UBXN8 GCSHP3 BTNL10P OR7E47P RP11-763B22.3 NR2E3 AC010547.9 RP11-404P21.9 MICE RP11-96L14.7 RP11-472I20.5 TDH RP11-98L12.2
AC004381.8 PIK3R6 ANG RP11-50E11.2 CH17-13I23.3 RAB40AL RP4-777O23.3 RP11-113D6.10 RP5-875O13.6 RP11-100G15.10 RP11-134G8.6 CCDC196 AC144568.4 GLUD1P6 POM121L9P RP11-295P9.13 OR6E1P RP11-119F19.4 AGAP13P HMGN2P27 INHCAP AC027682.1 LINC00674 TPTE2P3 FAM90A12
ST7 RNASE2 ANKRD62P1 GJA9 ANOS2P RP3-511B24.5 RP11-262H14.11 ZBTB45P1 KRTAP5-2 GRM5 RP11-55J15.2 TRIM26BP RP11-727A23.8 SIGLEC16 RPS3AP34 NPPA ESRRAP2 TRBV27 BLID RP11-104G3.2 RP11-274B21.13 AF011889.5 RP11-453E17.3 ATE1OSP ARSLP1
RP11-213G2.1 EEF1DP2 OR3A3 C1QTNF9B RP11-643G16.4 ALX3 FAM91A3P SLC30A5 RP11-134E15.1 HMGB1P35 RP11-1221G12.2 RP1-37E16.12 DEFB109A IFITM4P SERGEF RSU1P3 C3orf86P IGKJ2 RP11-495P10.10 PDE4DIPP4 NUP210P3 NUDT7 KCNK4 NKAPP1 PSPC1P1
IGHE NRN1L MBL3P AP003419.11 CHMP4A SPAAR ZFP90 CCDC180 RP11-322E11.6 OR7E12P ZNRF2P2 RPL23AP1 RP11-69H7.2 NINJ2 ZNF512 RP11-458D21.5 MBLAC1 RIOX1 ACOT6 ULK4P1 RP13-210D15.4 OR2C3 EEF1DP7 FAM90A1 HLA-J
TSSK1B RP11-214K3.25 FAM90A2P RP11-100G15.12 MYOT RP11-574K11.31 RP1-172H20.4 TPTE2P6 ACKR5 ZFP92 OR51K1P RP11-529I21.2 HNRNPA1P7 RP11-231C14.6 RP11-15H20.8 RP11-146B14.1 E2F4 RP11-672F9.1 RP11-12A20.13 RP11-141C7.5 KLRA1P BRD3OS CTD-2207L17.1 FAM91A1 SHISA6

Transcription factor: ZNF705E (zinc finger protein 705E, pseudogene)
